GO term: nuclear membrane organization
Species: Canis lupus familiaris
Database: Gene Ontology annotations
Description: A process that is carried out at the cellular level which results in the assembly, arrangement of constituent parts, or disassembly of the nuclear inner or outer membrane.
Identifier: GO:0071763
Synonyms: nuclear membrane organisation
Parent terms: is a membrane organization; part of nuclear envelope organization
Child terms with annotated genes: nuclear membrane reassembly (18); nuclear membrane disassembly (2); mitotic nuclear membrane organization (3)
Aspect: biological process
Evidence codes: IBA biological aspect of ancestor; IEA electronic annotation

Genes annotated directly (5):
- NEMP1 (nuclear envelope integral membrane protein 1): involved in, IEA
- TMEM43 (transmembrane protein 43): involved in, IEA
- TOR1A (torsin family 1 member A): involved in, IBA; IEA
- TOR1AIP1 (torsin 1A interacting protein 1): involved in, IEA
- TOR1B (torsin family 1 member B): involved in, IBA; IEA

Further genes annotated to more specific terms (20):
- ANKLE2 (ankyrin repeat and LEM domain containing 2)
- BANF1 (barrier to autointegration nuclear assembly factor 1)
- CDK1 (cyclin dependent kinase 1)
- CHMP1A (charged multivesicular body protein 1A)
- CHMP2A (charged multivesicular body protein 2A)
- CHMP2B (charged multivesicular body protein 2B)
- CHMP3 (charged multivesicular body protein 3)
- CHMP4A (charged multivesicular body protein 4A)
- CHMP4B (charged multivesicular body protein 4B)
- CHMP4C (charged multivesicular body protein 4C)
- CHMP5 (charged multivesicular body protein 5)
- CHMP7 (charged multivesicular body protein 7)
- DCTN1 (dynactin subunit 1)
- LEMD2 (LEM domain nuclear envelope protein 2)
- LEMD3 (LEM domain containing 3)
- LOC119865231 (UBX domain-containing protein 2A)
- NSFL1C (NSFL1 cofactor)
- REEP3 (receptor accessory protein 3)
- SPAST (spastin)
- UBXN2B (UBX domain protein 2B)
